Gene set: CORTISOL LEVELS (SALIVA)
Species: Homo sapiens
Database: Enrichr library GWAS Catalog 2025
Set type: genes mapped to variants associated with a trait
Resource: https://www.ebi.ac.uk/gwas

Genes (10):
BMP7, CNTNAP5, DGKH, INHBA, LDLR, MECOM, PDE10A, SPC24, TMPRSS9, ZFP42
